# Femoral bowing

Organism: Homo sapiens
Source: Enrichr library DisGeNET
Set type: genes associated with a disease
Resource: https://www.disgenet.org

Genes (29):
CLCN5, COL10A1, COL11A1, COL1A1, CYP27B1, CYP2R1, DYNC2I1, FGFR2, FGFR3, FLNA, GORAB, LBR, LIFR, MAN2B1, MMP13, NEK8, P3H1, PCYT1A, PHEX, PLOD2, POLR1A, POR, RMRP, RNU4ATAC, SCARF2,
SLC34A3, SOX9, VDR, WNT7A
